Organism: Mus musculus
Source: Enrichr library Allen Brain Atlas
Set type: genes expressed above or below the brain average in a brain structure
Resource: http://www.brain-map.org/

Up-regulated or higher (301):
Abhd11, Pkp1, Wdr5b, Arhgap22, Gjd2, Ccne2, Prmt3, Gls, Ido1, Naalad2, HLA-A, Itpr2, Hmgxb3, ZNF446, Fam169a, Aanat, Rbp7, Lrrc14, Cetn2, Gsdmd, Letmd1, Pilrb1, Lsm3, Arl5b, Mob3c,
Commd9, Gfi1, Prss41, Khk, Slc6a14, Gstm3, Mmrn2, Tfb1m, Topbp1, Fgf15, Aste1, Cdcp2, Hs3st1, Bmp4, Gpha2, Pfdn2, Snx8, Agfg2, Rgsl1, Uxt, Il2rg, Serpini2, C10ORF2, Cd79b, Samd3,
Nr2c2ap, Hormad1, Smurf1, Cldn7, Hmx1, Atp1b4, Trex2, Junb, Tap1, Mall, Cox10, Dok4, ZNF519, Utf1, Bfsp1, Lat2, Insl5, Cnn1, Zfp511, Pjvk, Stc2, Nod1, Dnai7, Gfi1b, Tut1,
Slc24a1, Dock8, Synrg, Popdc3, Bcl3, Pigx, Isg15, C1ORF234, Cspg4, Saxo4, Alms1, Dynlt2b, Grin3b, Slc2a8, Zfp1, Rab2b, Vwa2, Dcaf15, Rab32, Sh2b2, Txnrd3, Coq10b, Notch3, ZNF444, Skap1,
Tas1r1, Lims1, Eif4b, Sit1, C4ORF51, Wnt10b, Slc15a5, Mfsd1, Ghrh, AKR1C3, Gja3, Caskin2, Myc, Lrp2, Tal2, Avpi1, Fance, Prkab1, Dnmt3a, Mefv, Etfrf1, Nmb, Cyp24a1, C5ORF28, Veph1,
Qrich2, Wnt2b, Tmed1, Kdg4, KIAA0430, Ddx28, Tbck, Itpripl1, Rnf168, Ptp4a2, Hapln1, Pdilt, Tsc22d4, Irf6, Poc1b, Rad17, Mcc, Lats1, Rtkn2, Pak2, Serpinb2, Cxcl10, ZNF274, Hoxc6, Gpr22,
Vsnl1, Slc22a8, Pigk, Slc11a2, Sema4a, Txlng, Glb1l, Lsp1, Xirp2, REN, Rgs19, C16ORF54, Dbh, Cavin1, Syt15, Prss37, ZNF383, Adgre1, Znhit1, Klrg2, Pelo, Slc9a8, Tigd4, Dsg3, Ghsr,
Pms1, Agap1, Bhmt2, Herc6, Cpxcr1, Nr1h3, Col14a1, Tgif2lx1, Mettl14, Adgrg3, Stbd1, Pex14, Trip4, Tmem117, Gjd3, Foxr1, Med4, Nfe2l2, Sdr16c5, Cpne1, Nccrp1, Gsdme, Tek, Fez2, FAM90A1,
Dlx2, Spata16, C2cd4a, Isyna1, Tacr2, Nxnl2, Syk, Itgax, Caprin1, Opn4, Pold1, P2rx3, TAS2R1, Tirap, Gfus, Axin1, Wdfy4, Zp2, Calcr, Lrsam1, Zik1, Hoxc11, Tyw2, Scfd1, Lipe,
Oxt, Fmo3, Tmem80, Slc22a15, Krt28, Rbms1, Engase, Gsc, Ebpl, Klhl24, Cep164, Accs, Adora3, Bbs7, Aass, Ubd, Vac14, Cd300lf, Parp16, Ccdc83, Chmp1b, Nlrc3, Thada, Apobec4, Slbp,
Dbp, Map3k11, Runx3, Kank1, ZNF559-ZNF177, Pik3cg, Nrf1, Bckdk, Lrrc69, Pcsk9, Ccdc34, Cd48, Acrbp, Setbp1, Rpap1, Tyms, Lmo2, ZNF384, Bbs10, Gas1, Zfp24, Myo1g, Asb9, Itgb1bp2, Als2cl,
Hnf4a, Top2a, Vars1, Aen, Scn9a, Dnajc15, Colec10, Dcn, Asb6, Marveld2, Fsip2, Spata9, Gne, Adamts2, Slc17a2, Kmt5c, Il7, Ankrd33, Galnt12, Nudt21, Dnajb7, Bpifb6, Pi4k2b, Btnl9, Nme5,
Rin2

Down-regulated or lower (300):
Oaf, Sergef, Dydc2, Lars1, Mnd1, Xrra1, Sema4c, Or9a2, SLCO6A1, Ccdc117, Ndel1, Cdca3, Fuca1, Senp2, Gpr132, Pdp2, Kremen1, Itgad, Dmrtb1, Xylt2, Setdb1, Slc25a18, Vgll2, Ilk, Gdf2,
Rd3, Ugt1a1, Cbx7, Nkain4, Hephl1, Pramel13, Tfap2d, Xrcc2, Uap1l1, Fxr2, Chrac1, Ift38, Ubap1, C17ORF98, Mmp10, Slco2a1, Ndrg3, Tfcp2l1, Anapc16, Cul2, Or10w1, KIAA1467, Phf13, Tmem245, Ncln,
Fam47c, Samsn1, Cst11, SERPINB4, Rln1, Krt40, Agbl4, Slc5a9, Ier3ip1, Ppp1r11, Prss57, Amotl2, Unc5d, Ifitm5, Cpxm2, Gtse1, Abhd15, Zfp12, Pnma2, Tjp2, Ppp1r42, Tdp1, Med21, Ythdf3, Bbs9,
Syne2, Sack1c, Ugt2b5, Arfgap2, Asrgl1, Ndufb11, Oxnad1, Arid4a, Casp7, Cecr2, Smarcc2, Lif, Agbl1, Rnf141, Rdh10, Mettl25b, Sash3, Eif2b1, Adnp2, Ywhae, Rpp40, Plk5, Pank3, Sidt2, Ddx3x,
Dhx16, Banp, Cdon, Magee2, Sorbs2, Cyp11a1, Srpx2, Stx5a, Tapbpl, Rdh5, Tubgcp5, Nr3c2, Angptl1, Pglyrp1, Armc1, Agxt, Zfp664, Snai1, Gabra1, Prdm9, C9ORF152, Ifrd2, Rpgr, Acyp1, Aplp2,
Mfrp, Mitf, Trim38, Prnd, Spata1, Chst3, Fcsk, Srfbp1, Ncoa3, Vrk1, Klk5, Clp1, F13b, Plec, Trim55, Rarg, Bmp2, Parp8, Dcaf4, Ero1a, Oprk1, Arhgap42, C17ORF104, Cpsf7, C19ORF45,
Tlx1, Hnrnpk, Csf2ra, Alg3, Rgs9bp, Srsf6, Gpr3, Dynlt5, Rnase12, Ahctf1, Eps8l2, Ap4e1, C2ORF57, Cdca7, ZNF334, Scgb3a2, Api5, Nr2f2, Rictor, Arhgef5, Tdrkh, Neurl3, Dpy19l3, Umod, Cxcl14,
Cnpy4, Eef1g, Arih2, Mgst1, Psmg3, Acsbg1, Whr1, C7ORF25, Slc10a2, Fndc8, Cntrob, Trmt2a, Trp53rkb, Man1a2, Sap30bp, Chac2, Ppfibp1, Bex4, Atp6v1b2, Ptx4, 1700024G13Rik, Psmc3ip, Ddx31, Unc93a, Oxgr1,
Ucn3, Banf2, ZNF648, Sbds, Zfpl1, Vtn, Spata2, Fbxl7, Or51i2, Zfp239, Sqor, Snapc2, Prss33, Bhmt, Sult1c2, Lzic, Tlr3, Slc7a7, Gal3st3, Ctsf, Pisd, Mdm4, Itpr1, Sulf1, Rfwd3,
Kdm4b, Tcerg1, Slurp1, Cabyr, Kif22, Acp3, Rsbn1, MRGPRX4, Tbc1d20, Tfap2c, Lamb1, Ndfip1, Dhrs7b, Pigl, Dnm1, Slc15a1, Aqp3, Efcab5, Arhgef6, Cnot9, Usp4, Rassf1, Cfb, Slc1a3, Mrpl2,
Grm6, Exosc10, Shc2, Katnal1, Myod1, Arl13a, Gsg1, AKR1C4, Pnliprp2, KRTAP13-2, Rtl6, Tsku, Sspn, Plekhg6, Ccdc28a, Kif27, Mdh1, Cnga2, Cul1, Sar1a, Tab2, Rbbp7, Pip4k2c, Ccn5, Cercam,
Chst14, Prpf6, Notch4, Pign, Pf4, Tbkbp1, Epha6, Dnaaf4, Cyld, Zpld1, Ctdsp2, Vps26b, Atpsckmt, Rhoh, Dhx8, Wfdc1, Pgpep1, COMMD3-BMI1, Klhdc4, Capg, TMEM110-MUSTN1, Tef, Rmi1, Fgf17, Itgb8

Gene list: r8 part of linear nucleus
